Organism: Homo sapiens
Source: miEAA, NPInter mature

microRNAs (32):
- hsa-miR-4782-5p
- hsa-miR-2355-5p
- hsa-miR-130a-3p
- hsa-miR-4274
- hsa-miR-485-3p
- hsa-miR-128-3p
- hsa-miR-5195-3p
- hsa-miR-3149
- hsa-miR-4312
- hsa-miR-3184-3p
- hsa-miR-617
- hsa-miR-1200
- hsa-miR-27b-3p
- hsa-miR-214-3p
- hsa-miR-3681-3p
- hsa-miR-433-3p
- hsa-miR-145-3p
- hsa-miR-877-3p
- hsa-miR-924
- hsa-miR-1197
- hsa-miR-627-5p
- hsa-miR-223-3p
- hsa-miR-27a-3p
- hsa-miR-6884-5p
- hsa-miR-216a-3p
- hsa-miR-219a-5p
- hsa-miR-22-3p
- hsa-miR-1207-3p
- hsa-miR-548s
- hsa-miR-493-5p
- hsa-miR-423-5p
- hsa-miR-376c-3p

microRNA set: LETMD1
